Structure: URADR
Species: Caenorhabditis elegans
Database: Alliance of Genome Resources curated wild-type expression
Description: Ring motor neuron
Identifier: WBbt:0004936
Parent terms: is a URA; is a head neuron; part of anterior ganglion (post)

Genes expressed here (42):
- srh-15 (Serpentine Receptor, class H): (Nematoda Life Stage, in situ reporter) PMID:33378642
- ceh-31 (Homeobox protein ceh-31): (L4 larva Ce, in situ reporter) PMID:32814896
- flp-21 (GLGPRPLRF-amide): (Nematoda Life Stage, in situ reporter) PMID:14555955; (Nematoda Life Stage, in situ reporter) PMID:28143932; 1 more
- daf-9 (3-ketosteroid oxygenase;Cytochrome P450): (Nematoda Life Stage, in situ reporter) PMID:11782415
- ceh-48 (One cut domain family member): (L4 larva Ce, in situ reporter) PMID:32814896
- ceh-44 (Homeobox protein cut-like ceh-44): (L4 larva Ce, expression assay) PMID:32814896
- ocr-2 (Ion transport domain-containing protein): (Nematoda Life Stage, in situ reporter) PMID:33378642
- egl-43 (Zinc finger protein egl-43): (Nematoda Life Stage, immunohistochemistry) PMID:10049362
- dop-6 (G-protein coupled receptors family 1 profile domain-containing protein): (Nematoda Life Stage, in situ reporter) PMID:27984591; (Nematoda Life Stage, in situ reporter) PMID:33378642
- ceh-82 (Homeobox domain-containing protein): (L4 larva Ce, in situ reporter) PMID:32814896
- lim-7 (LIM/homeobox protein lim-7): (Nematoda Life Stage, in situ reporter) PMID:19116151
- lgc-38 (Gamma-aminobutyric acid receptor subunit beta): (Nematoda Life Stage, in situ reporter) PMID:27740909
- unc-17 (Vesicular acetylcholine transporter unc-17): (Nematoda Life Stage, in situ reporter) PMID:33378642; (Nematoda Life Stage, in situ reporter) PMID:26705699
- unc-7 (Innexin;Innexin unc-7): (Nematoda Life Stage, in situ reporter) PMID:19621339
- glr-4 (GLutamate Receptor family (AMPA)): (Nematoda Life Stage, in situ reporter) PMID:11222641; (Nematoda Life Stage, in situ reporter) PMID:33378642
- lin-41 (Protein lin-41): (Nematoda Life Stage, expression assay) PMID:35622497
- ceh-39 (Homeobox protein ceh-39): (L4 larva Ce, in situ reporter) PMID:32814896
- ceh-41 (Homeobox domain-containing protein): (L4 larva Ce, in situ reporter) PMID:32814896
- flp-32 (FMRF-Like Peptide): (Nematoda Life Stage, in situ reporter) PMID:33378642
- glr-5 (GLutamate Receptor family (AMPA)): (Nematoda Life Stage, in situ reporter) PMID:11222641
- frpr-18 (FMRFamide peptide receptor frpr-18): (Nematoda Life Stage, in situ reporter) PMID:27585848
- ceh-58 (Homeobox domain-containing protein): (L4 larva Ce, expression assay) PMID:32814896
- glr-8 (Ionotropic glutamate receptor L-glutamate and glycine-binding domain-containing protein): (Nematoda Life Stage, in situ reporter) PMID:33378642
- cho-1 (High-affinity choline transporter 1): (Nematoda Life Stage, in situ reporter) PMID:26705699
- ceh-38 (Homeobox protein ceh-38;One cut domain family member): (L4 larva Ce, in situ reporter) PMID:32814896
- flp-22 (SPSAKWMRF-amide 3): (Nematoda Life Stage, in situ reporter) PMID:15236235
- ceh-88 (Homeobox domain-containing protein): (L4 larva Ce, in situ reporter) PMID:32814896
- exc-7 (RRM domain-containing protein): (newly molted young adult hermaphrodite Ce, expression assay) PMID:32550450
- ceh-74 (Homeobox domain-containing protein): (L4 larva Ce, in situ reporter) PMID:32814896
- sox-2 (HMG box domain-containing protein;Transcription factor sox-2): (Nematoda Life Stage, in situ reporter) PMID:26341465; (Nematoda Life Stage, RNA in situ) PMID:26153233
- ceh-89 (Homeodomain-only protein): (L4 larva Ce, expression assay) PMID:32814896
- ace-4 (Carboxylic ester hydrolase): (Nematoda Life Stage, in situ reporter) PMID:26705699
- ceh-100 (Homeobox domain-containing protein): (L4 larva Ce, expression assay) PMID:32814896
- unc-9 (Innexin;Innexin unc-9): (Nematoda Life Stage, in situ reporter) PMID:19621339
- unc-103 (Cyclic nucleotide-binding domain-containing protein;Potassium voltage-gated channel unc-103): (Nematoda Life Stage, in situ reporter) PMID:16399684
- ceh-21 (Homeobox protein ceh-21): (L4 larva Ce, in situ reporter) PMID:32814896
- acr-2 (Acetylcholine receptor subunit beta-type acr-2): (Nematoda Life Stage, in situ reporter) PMID:33378642
- unc-86 (Transcription factor unc-86): (L4 larva Ce, expression assay) PMID:32814896; (Nematoda Life Stage, immunohistochemistry) PMID:2257628; 1 more
- ace-3 (Carboxylic ester hydrolase): (Nematoda Life Stage, in situ reporter) PMID:26705699
- nlg-1 (Carboxylesterase type B domain-containing protein;Neuroligin-1): (Nematoda Life Stage, in situ reporter) PMID:21611156; (Nematoda Life Stage, in situ reporter) PMID:20083577
- acr-5 (Acetylcholine receptor subunit alpha-type acr-5): (Nematoda Life Stage, in situ reporter) PMID:33378642
- ceh-30 (Homeobox protein ceh-30): (L4 larva Ce, in situ reporter) PMID:32814896
